Organism: Homo sapiens
Source: miEAA, GO Annotations indirect mature

microRNAs (1):
hsa-miR-1-3p

microRNA set: gluconolactonase activity (GO:0004341)
